Organism: Homo sapiens
Source: Alliance of Genome Resources disease annotations
Evidence codes: IAGP association of genotype and phenotype; IEA electronic annotation

Associated genes (2):
- STXBP2 (syntaxin binding protein 2): implicated via orthology, IEA based on Rop (Dme)
- STXBP1 (syntaxin binding protein 1): implicated, IAGP PMID:18469812; IAGP PMID:20876469; IAGP | implicated via orthology, IEA based on Rop (Dme)

Disease: developmental and epileptic encephalopathy 4
A developmental and epileptic encephalopathy characterized by onset of tonic seizures in early infancy and severely impaired psychomotor development that has material basis in heterozygous mutation in the STXBP1 gene on chromosome 9q34.1.
Identifier: DOID:0080436
Synonyms: DEE4; early infantile epileptic encephalopathy 4; EIEE4; STXBP1-related disorder
Parent terms: is a early infantile epileptic encephalopathy; is a autosomal dominant disease; is a developmental and epileptic encephalopathy
